microRNA set: KIFC2
Species: Homo sapiens
Database: miEAA, miRTarBase mature

microRNAs (10):
- hsa-miR-3120-5p
- hsa-miR-335-5p
- hsa-miR-4270
- hsa-miR-4441
- hsa-miR-505-5p
- hsa-miR-615-3p
- hsa-miR-626
- hsa-miR-6754-5p
- hsa-miR-6827-5p
- hsa-miR-6876-3p
